superoxide-generating NADPH oxidase activator activity
Xenopus laevis, Gene Ontology annotations

Binds to and increases the activity of the enzyme superoxide-generating NADPH oxidase.

Identifier: GO:0016176
Parent terms: is a enzyme activator activity
Aspect: molecular function
Evidence codes: IEA electronic annotation

Genes annotated directly: enables, IEA (6):
ncf1.L, ncf2.L, ncf4.L, ncf4.S, noxo1.2.L, sh3pxd2b.L
